Organism: Saccharomyces cerevisiae S288C
Source: Gene Ontology annotations
Aspect: molecular function
Evidence codes: IDA direct assay; IEA electronic annotation; IPI physical interaction

Genes annotated directly (5):
- HOF1 (formin-binding protein HOF1): enables, IDA (has input INN1) PMID:18344988; IDA (has input BNR1) PMID:9774458
- MYO1 (myosin 1): enables, IEA
- RVS161 (amphiphysin-like protein RVS161): enables, IPI with RVS167 (has input RVS167) PMID:10388809
- RVS167 (amphiphysin): enables, IPI with ABP1 (has input ABP1) PMID:10388809
- SLA1: enables, IEA

Further genes annotated to more specific terms (109):
- MYO4 (myosin 4)
- DAD3 (Dad3p)
- BUD6 (formin-mediated actin nucleation enhancer)
- MYO3 (myosin 3)
- SRO7 (Rab GTPase-binding protein SRO7)
- ELP2 (Elongator subunit ELP2)
- ECM25 (Ecm25p)
- SPC34 (Spc34p)
- NDL1 (Ndl1p)
- ARP2 (actin-related protein 2)
- NUF2 (kinetochore-associated Ndc80 complex subunit NUF2)
- AIM21 (Aim21p)
- VIK1 (Vik1p)
- VRP1 (Vrp1p)
- SPC98 (Spc98p)
- LSB3 (Lsb3p)
- GIM3 (tubulin-binding prefolding complex subunit GIM3)
- DAD1 (Dad1p)
- DAD2 (Dad2p)
- BNI1 (formin BNI1)
- BNI4 (Bni4p)
- CIN8 (kinesin motor protein CIN8)
- VPS1 (dynamin-like GTPase VPS1)
- SMY1 (Smy1p)
- NUM1 (Num1p)
- LAS17 (actin-binding protein LAS17)
- ZIP1 (Zip1p)
- CAP1 (Cap1p)
- MLC2 (Mlc2p)
- SRV2 (adenylate cyclase-binding protein)
- PFY1 (profilin)
- TDA2 (Tda2p)
- CIK1 (Cik1p)
- ASK1 (Ask1p)
- PAC2 (Pac2p)
- ARC18 (Arc18p)
- TEF2 (translation elongation factor EF-1 alpha)
- CRN1 (coronin)
- AFR1 (Afr1p)
- SRO77 (putative Rab GTPase-binding protein SRO77)
- BIM1 (microtubule-binding protein BIM1)
- RBL2 (Rbl2p)
- COF1 (cofilin)
- HSK3 (Hsk3p)
- TPM1 (tropomyosin TPM1)
- GIM4 (tubulin-binding prefolding complex subunit GIM4)
- SPC19 (Spc19p)
- ARC19 (Arc19p)
- DNM1 (dynamin-related GTPase DNM1)
- SLA2 (Sla2p)
- ALO1 (D-arabinono-1,4-lactone oxidase)
- ASE1 (Ase1p)
- YIH1 (Yih1p)
- SPC24 (kinetochore-associated Ndc80 complex subunit SPC24)
- KIP2 (Kip2p)
- MGM1 (dynamin-related GTPase MGM1)
- ABP1 (Abp1p)
- PAC1 (Pac1p)
- SPC72 (gamma-tubulin complex subunit SPC72)
- BSP1 (Bsp1p)
- IRC15 (Irc15p)
- YPT11 (Rab family GTPase YPT11)
- GIM5 (Gim5p)
- SHE4 (She4p)
- PEA2 (Pea2p)
- DUO1 (Duo1p)
- ARC35 (Arc35p)
- GCS1 (GTPase-activating protein GCS1)
- SPC97 (gamma-tubulin-complex subunit SPC97)
- VPS16 (tethering complex subunit VPS16)
- ARP3 (actin-related protein 3)
- SSK2 (mitogen-activated protein kinase kinase kinase SSK2)
- DAD4 (Dad4p)
- CDC31 (centrin)
- TEF1 (translation elongation factor EF-1 alpha)
- ALF1 (Alf1p)
- BNR1 (formin BNR1)
- AIP1 (Aip1p)
- IQG1 (Iqg1p)
- KIP3 (tubulin-dependent ATPase KIP3)
- PLP2 (Plp2p)
- SHE1 (She1p)
- SPC105 (kinetochore-microtubule binding complex subunit SPC105)
- ABP140 (tRNA(Thr) (cytosine(32)-N(3))-methyltransferase)
- STU1 (Stu1p)
- KIP1 (Kip1p)
- YSC84 (Ysc84p)
- DLD2 (D-lactate dehydrogenase)
- KAR3 (Kar3p)
- PAC10 (tubulin-binding prefolding complex subunit PAC10)
- FIN1 (Fin1p)
- SCP1 (Scp1p)
- DAM1 (Dam1p)
- AIM7 (Aim7p)
- BIK1 (Bik1p)
- STU2 (Stu2p)
- CAP2 (F-actin-capping protein subunit beta)
- TPM2 (tropomyosin TPM2)
- CIN1 (Cin1p)
- YKE2 (tubulin-binding prefolding complex subunit YKE2)
- MLC1 (Mlc1p)
- NIP100 (Nip100p)
- YER158C (uncharacterized protein)
- BNI5 (Bni5p)
- MYO2 (myosin 2)
- SAC6 (fimbrin)
- NDC80 (kinetochore-associated Ndc80 complex subunit NDC80)
- BBC1 (Bbc1p)
- TWF1 (twinfilin TWF1)

GO term: cytoskeletal protein binding
Binding to a protein component of a cytoskeleton (actin, microtubule, or intermediate filament cytoskeleton).
Identifier: GO:0008092
Parent terms: is a protein binding
Child terms with annotated genes: actin binding (49); cytoskeletal regulatory protein binding (1); tubulin binding (52); myosin binding (15); kinesin binding (1); actinin binding (1)
